SDC1 (Saccharomyces cerevisiae): relations recorded in curated interaction databases

SDC1 interacts with CCR4 (BioGRID) [PMID 29158339]; FPR2 (IntAct) [PMID 21179020]; IMD3 (IntAct/BioGRID) [PMID 10688190]; SPP1 (IntAct/BioGRID) [PMID 11742990, 16429126, 16554755].
SDC1 is in a complex with SPP1 (IntAct) [PMID 12764140, 14681455, 16582434, 16980427].